Organism: Xenopus laevis
Source: Alliance of Genome Resources disease annotations
Evidence codes: IEA electronic annotation

Associated genes (2):
- ivd.L (isovaleryl-CoA dehydrogenase L homeolog): implicated via orthology, IEA based on IVD (Hsa)
- ivd.S (isovaleryl-CoA dehydrogenase S homeolog): implicated via orthology, IEA based on IVD (Hsa)

Disease: isovaleric acidemia
An organic acidemia that disrupts or prevents normal metabolism of the branched-chain amino acid leucine.
Identifier: DOID:14753
Synonyms: isovaleric acid CoA dehydrogenase deficiency; isovaleric acidemia, type I; Isovaleric Acidemia, Type II; Isovaleric Acidemia, Type III; isovaleric aciduria; Isovaleryl CoA carboxylase deficiency
Parent terms: is a organic acidemia; is a amino acid metabolic disorder
